# synaptic membrane adhesion

Organism: Bos taurus
Source: Gene Ontology annotations
Aspect: biological process
Evidence codes: IBA biological aspect of ancestor; IEA electronic annotation

The attachment of presynaptic membrane to postsynaptic membrane via adhesion molecules that are at least partially embedded in the plasma membrane.

Genes annotated directly: involved in, IBA; IEA (7):
- CDH10 (cadherin 10)
- CDH6 (cadherin 6)
- GPC4 (glypican 4)
- LRFN4 (leucine rich repeat and fibronectin type III domain containing 4)
- LRRC4C (leucine rich repeat containing 4C)
- PTPRD (protein tyrosine phosphatase receptor type D)
- PTPRS (protein tyrosine phosphatase receptor type S)

Genes annotated directly: involved in, IBA (5):
- TENM1 (teneurin transmembrane protein 1)
- PTPRF (protein tyrosine phosphatase receptor type F)
- TENM3 (teneurin transmembrane protein 3)
- LRRC4B (leucine rich repeat containing 4B)
- LRFN5 (leucine rich repeat and fibronectin type III domain containing 5)

Genes annotated directly: involved in, IEA (12):
- EFNA5 (ephrin A5)
- ELFN1 (extracellular leucine rich repeat and fibronectin type III domain containing 1)
- ELFN2 (extracellular leucine rich repeat and fibronectin type III domain containing 2)
- FLRT3 (fibronectin leucine rich transmembrane protein 3)
- IL1RAP (interleukin 1 receptor accessory protein)
- NTNG1 (netrin G1)
- NTNG2 (netrin G2)
- PCDH17 (protocadherin 17)
- SLITRK1 (SLIT and NTRK like family member 1)
- SLITRK3 (SLIT and NTRK like family member 3)
- SLITRK5 (SLIT and NTRK like family member 5)
- TENM4 (teneurin transmembrane protein 4)

Identifier: GO:0099560
Synonyms: synapse adhesion between pre- and post-synapse
Parent terms: is a cell-cell adhesion; part of synapse organization
